Gene set: type 2 diabetes mellitus
Species: Homo sapiens
Database: Harmonizome dataset GWASdb SNP-Disease Associations
Description: A diabetes mellitus that involves high blood glucose resulting from cells fail to use insulin properly. (Human Disease Ontology, DOID_9352)
Link: http://jjwanglab.org/gwasdb/gwasdb2/gwasdb2/go_trait/DOID:9352
Set type: disease
Association: gene-disease associations by manual GWAS curation
Measurement: genetic association by data aggregation from genome-wide association and other genetic association studies

Genes (1639):
FADS1, TMEM258, FADS2, MYRF, FEN1, G6PC2, MTNR1B, CDH13, TOMM40, APOC1, HNF1A, GTF2H1, ARAP1, ACADS, PYROXD2, MADD, RAB3IL1, TCF7L2, MCM8, LIPC, FADS3, HECTD4, ACADL, TMEM150B, HPS5,
CPS1, IL6R, SERPINA1, NALF1, ADIPOQ, ELOVL2, KCNQ1, SLC9A9, NECTIN2, GCKR, SCD5, NKAIN3, TNFSF13B, PNPLA3, LPA, APOE, SYCP2L, GLS2, ABO, RAB3GAP1, OPCML, GTF2IRD1, ERBIN, HPS1, OXR1,
CMTM8, SYNE2, DAGLA, RBMS2, UIMC1, SPRYD4, STK32B, LOC339622, LOC100507389, TSEN2, TTC39B, CRP, CETP, KLHL14, AQP9, PCSK1, PCIF1, ZNF335, CERS4, UGT1A10, SERPINE1, PPID, CYP4F2, NTAN1, PLTP,
HKDC1, CDKAL1, SLC1A4, LDHA, ADCY5, OFCC1, BEST1, CMIP, FTO, HMGCR, APOA5, MAEA, SLC30A8, FTH1, COBLL1, LOC646736, HMGA2, ATP10D, HELQ, PRIM1, IGF2BP2, BRSK1, GCK, UGT1A6, ZPR1,
BUD13, ALG14, SAA1, NCAM1, TMEM229B, APOB, PLG, RHBDL2, TIMP2, LDHC, PRRC2A, ABCB11, LIN28B, BICD1, PDSS2, BACE2, UGT1A7, VPS37C, CLTCL1, NLRP3, MRPL33, ZNF483, REV3L, CRY2, SLCO1B1,
PKD2L1, PON1, CCDC154, SLC25A1, DOCK7, ASH2L, ZFR2, RPLP0P2, CELF2, LDLR, GLIS3, PKD1L3, PHGDH, TLK1, PMFBP1, TAT, SLC16A10, AMN1, LEPR, SNX17, AP1G1, JAZF1, APOC3, PHLPP2, CD5,
KANSL1L, ESRRG, CELSR2, PDXDC1, SLC14A2, KSR2, HPR, APOA1, RXRG, GNL3, ADAM10, FRMD4A, DHX38, PPM1K, MARVELD3, CD6, SKOR2, PBRM1, SYT7, SLC12A1, MLXIPL, TRPM1, TEKT5, LOC157273, CTNND2,
LPL, KLKB1, BCAS1, POLG, BAZ1B, TBL2, MYO1E, SSBP3, RRN3, PTPRD, LOC100132529, SLC16A13, SLC2A2, GPN1, ACE, RPS11, HOGA1, IST1, GRIP1, SHOC1, ZNF512, SPATA31H1, BCL6B, UGT1A8, FNDC4,
DPYSL5, PF4, ZNF821, ATXN1L, KNOP1, ITPKB, WNK1, CORIN, OLAH, MID1, DLG4, UGT1A3, GIPR, SPINT4, PLEKHA6, BCL7B, PEPD, USP1, MMP9, MINDY2, DNAJB3P, SLC60A2, CPT1A, DNTTIP1, UST,
SYNPR, SLC37A3, TIMELESS, ALMS1, TM4SF5, HNF1B, RBFOX1, ZNF91, CAMTA1, FZD9, ELP5, TRAF3IP2-AS1, ADAMTS3, ARHGEF6, LOC100128028, EXT1, RNF111, NEGR1, AP3S2, CEP350, SMOC1, RFC5, PRAMEF12, TGM4, GALNT18,
CHD6, MIP, ABCA1, PAPPA, ARID1B, CDC123, SLAMF1, MAP3K15, F12, KCNJ11, LCORL, PRKCE, CLEC3B, SFI1, PSRC1, HMG20A, DOCK4, BABAM2, TTC4, YKT6, NOX4, TDRD3, CCDC85A, TREM2, ITPR2,
GABRB3, PCDH9, SLC6A12, BMAL1, PRC1, ZFAND3, GPSM1, HNF4A, CALHM2, ATP6V0A2, SCARA5, OASL, IZUMO1, MYH9, APOC1P1, FAM107A, UBE2E2, MYL1, AGPAT1, EXO1, NLRP11, PCDHA9, THADA, GALNT2, TP53INP1,
DNM3, C12orf43, CLU, PPP1R37, THRB, IGF1, CCNQ, DMGDH, KNG1, SLC39A11, SLC12A9, TNKS2, SLC22A3, TRIP6, LAMA1, ST6GALNAC3, MLEC, C11orf65, ANKRD30A, SRR, SGSM2, ATXN7L3, COL9A1, RPSAP52, RASGRP1,
RORA, BCO2, ADRB1, SPPL3, PIK3C2G, PDGFC, FCMR, CADPS, BMAL2, ZNF101, CRTC1, PIGR, KIF11, GRK5, ANKLE2, MRPS35, TBC1D9, LRRC8C, GAB2, FGF21, PNLIPRP2, ZNF600, LOC728755, IL18, ADAMTS9-AS2,
LINC00347, ABHD3, ANK1, BEGAIN, RSPO3, WFS1, TRIM66, UAP1, UNC119B, RALYL, GLDN, RAB5C, ANKRD28, ST6GAL1, KCNJ1, ZBTB38, VWA2, DGKB, SEPTIN14, MARCHF1, ZMAT4, GRID1, WDR72, CERS6, ITGA9,
FBN3, PTPN2, KCNK16, SGCG, LOC100506403, ILKAP, RBM6, CNTNAP4, MSMO1, HAO1, NLGN1, LPAL2, PSKH1, LOC100505710, DPCD, LMBRD2, ANKS1B, PPARGC1A, RNF185, RGL1, SIM1, NELL1, TNFSF18, SYNE1, GRM5,
PLAA, NPRL3, IL24, CPEB1, METAP1D, TSGA10, MRPL30, SYT9, ARL15, KLHDC8B, SDHAF4, RREB1, LIMK2, PMPCA, APOC4, DPYD, NGDN, ABAT, MORC1, FARP1, LOXL2, NOTCH2, DLG2, VPS26A, RBMS1,
CSMD1, STK4, DAAM2, ATP9B, PPIL6, BBS9, ST14, PTPRG, BMP6, GPRC6A, NUSAP1, KDM3B, LTA4H, LOC400706, EHHADH, CTIF, NCSTN, ZBTB20, AP3B2, DGKD, CNTNAP2, AGBL1, PRKN, AMPD3, NAV1,
LOC100287290, SEMA5A, PHF21A, BACH2, SRRT, SLC17A5, FSTL4, YME1L1, HCK, MAGI2, DNER, MSH3, IGSF5, DPEP2, NCOA5, SHC4, TAFA1, SORCS2, ABCA13, PHF2P1, ZP1, MYO6, CYP4F3, MYH15, GRB10,
CHST11, NRG1, OPN5, LOC339166, INPP4B, PIP5K1B, HERC1, TSHZ2, UGGT1, SUGCT, CGNL1, RADIL, ALK, KPNA3, PPARG, PLD1, CNIH3, ST6GALNAC2, AOPEP, FBXL22, LRP1B, PDE4D, ADGRD1, CRACDL, CYP4V2,
VPS13C, GPC5, EEFSEC, AKT3, ATP2B2, ATF6, CPEB3, PDE3A, ENOX1, LDAH, ATM, CFAP44, SLC9B2, GDAP1L1, LARGE1, SV2B, SYN2, AGPAT3, SNX7, OLFM2, ZNF664, RUNX1, BANP, AHI1-DT, NPAT,
MGLL, PNP, CNTLN, BCL3, ADGRA2, LCT, ECE2, NOSTRIN, GCC1, THSD4, UVSSA, ARHGAP15, LOC100128714, PCNX2, MYO3B, CYP19A1, FGF12, NR3C2, SORL1, SPOCK1, TSBP1, TNXB, SLC44A4, AKAP6, FYB2,
C3orf85, NFATC2, TLE4, DARS2, ZSWIM3, STIM2, PDZRN3, SPAG16, CTNNA2, BEST3, CHN2, HPS4, TMEFF2, PRIM2, TMEM163, CALM2, SULF1, ACKR1, EIF4A2, SASH1, BST1, TNNI3, GPC6, CUBN, SSU72,
IDE, SOX7, CDC5L, GLIS1, EIPR1, ADCY2, CDKN2B-AS1, FAT3, AHI1, AGXT2, GABRA4, TACR3, NTSR1, MAML2, TMEM266, RFK, SORBS2, WWOX, MAP3K1, TEX12, BORCS8-MEF2B, SYT1, NR1I3, PPT2, GCNT1,
KIAA1217, MS4A6A, SHISA9, BTG1, PDE1C, DDC, GRIK2, SRGAP1, HHLA2, CCDC88C, ROR2, SLC1A2, RARRES1, LOC100506532, KIRREL3, TGFBR3, UBXN4, CNTN5, KDM2B, SLC22A23, ALDH1L1-AS2, RHOU, TENM2, B3GALNT1, IQCH,
ARHGEF7, FLJ32955, GAS2, ADGRB3, FOXK1, LRRC4C, TMEM132D, ADGB, ETS1, MALRD1, GABRG3, HLA-DRA, PDE8A, SPATA16, PRMT8, TTC12, TENM4, ZBTB16, PDE4B, MAGI3, TOMM7, TSHZ1, NTRK2, MYO5A, SELENON,
FOXN3, RETN, PALM2AKAP2, CENPM, PLXNA4, CACNA1D, CLSTN2, DYNC1H1, UNC13C, PPARD, PVT1, DSCAML1, SNRPN, CARS1, CD2BP2, AGER, EXD3, MGST3, TAFA2, FHIT, SDK2, PLXNA2, PDLIM5, HTR4, HECW2,
PUS7, TBC1D10B, ABTB3, RNF5, USP3, HTR7, HDAC9, AKR1E2, KLHL42, AGAP1, STEAP1B, PTPRM, SNX29, DPP4, RGS7, SLCO3A1, SCARB2, ZFYVE28, MTARC1, CCBE1, NTN1, PPM1H, CACNA1C, SLC66A2, TFIP11,
FYN, SORBS1, CACNG2, CNTN3, ATP11B, MECOM, SRPK2, RYR2, PTH1R, ZNF804B, KCNMB2, DDX4, CWF19L2, BPI, CCNJL, PTGFRN, CREG2, PDZD2, ZNF615, CASR, TXN, PCSK2, ZFHX4, RGS6, PRDM5,
TNRC6A, SGIP1, ABCA4, ACHE, SYK, PTCHD3, CCDC102A, SLC2A4, TCERG1L, PITRM1, PIWIL4, SHROOM2, OPRM1, EP400, SPECC1, ADGRV1, FST, TNRC6B, NEDD4L, POGLUT3, VAV3, NTM, LINC00486, ANTXR1, CFB,
SEZ6L, CREB5, RNF44, PTTG1, HIVEP2, LAMA2, MAGI1, CLPTM1, LOC100288798, SLC24A3, GNLY, CLIP4, ARGFX, KCNQ3, LDLRAD4, LOC388813, LRRTM4, SLC13A1, CACNG3, MBOAT1, SRP68, XXYLT1, SRPRB, PARD3B, TTC7B,
SYN3, VPS13A, PEX5L, HIGD1C, ANKH, SLC44A3, CR2, PDE3B, NKX2-1, TMPO, DAB1, SAMD12, HIVEP3, USP12, NMNAT2, LINC02898, COL4A1, CCDC33, ZNF239, RGS17, CPVL, STK32C, PIEZO2, SLC10A6, ELMO1,
CHUK, ZNF695, UNC5C, CR1, ABCC8, PER3, LYRM4, OTULINL, APP, NTMT2, PFKP, DLGAP2, NOX5, DOCK5, STUM, ICA1, RIMS2, PLS1, NMU, ACP7, SULT4A1, SH3BP4, LPIN2, PRR22, MPHOSPH6,
RPL6, PREX2, PRR14L, TRAFD1, CCDC92, MACROD2, PRLR, CAPZB, SUPV3L1, ZFAND6, DSG3, CNTN4, NRG3, KIAA1671, ZNF608, PSORS1C2, VAV2, PCSK5, FOXP1, TSPAN5, BANK1, SYNE3, LRMDA, CCDC175, BCL2,
KIF16B, GRIK4, NOD1, SMARCA2, VCAN, TMEM108, ALX4, IPPK, PDE6C, ABCA8, MYO16, CDC6, GLRA3, DAPP1, PICALM, HEPACAM, MED27, LOC100507205, DOK6, PRKG2, IL1RAP, NUDT21, GPA33, COL13A1, RYR3,
KCNAB1, RAPGEF1, SAMD5, EXT2, CDH12, ANO2, SLIT1, FHOD3, TMED7-TICAM2, LMX1B, MAN2A1, ARHGAP26, RFTN1, PPP2R2C, BMPR1B, ZNF8, SSR3, MAN1A1, SLC24A4, PHTF2, LRP11, ABCA7, SRBD1, LOC100294145, DSG4,
ASIC2, ST6GAL2, VAX1, POU5F1, CFAP53, MMP26, ARHGAP42, PEAK1, CHODL, BCAT1, GABRE, COX7B2, EMSY, NTN4, TBC1D22A, TEX41, KCNJ6, USH2A, TBC1D31, SPEN-AS1, ALS2, BRD7, HLA-DRB1, PRICKLE2, TBL1X,
TBC1D14, HECTD3, SANBR, MAP3K11, GRIK1, PRR16, SLC12A3, ATRNL1, TMEM260, SH3RF2, SMYD3, PTEN, PGPEP1L, GULP1, PDE5A, ABCC4, LOC399715, MPPE1, TBCD, LHX6, KIF17, SUCLG2, TRPC1, NFIA, PCNX1,
IQSEC1, BBOX1, EMBP1, TLE2, ADAMTSL1, VKORC1L1, TIAM1, EYS, ITPR1, KALRN, ADAM12, SHISAL2A, PANX1, MPRIP, PYY, RETREG1, ATP8A1, BEND3, THSD7A, NAALADL2, ACOX1, CFAP100, ATXN7, BCL11A, LAMC2,
ELMOD3, TMED3, EPHA4, IQCJ, USP45, STT3A, ZNF365, SLC35F1, SH3YL1, MUM1, CFH, UBE3C, TTC23L, ABHD17C, NXPH1, DAPK1, PTPN11, KNSTRN, NUTF2, CFAP221, LY96, SLC12A8, DYNC2H1, DIPK1B, HPSE2,
LOC643542, DDOST, NEBL, MAP3K20, LOC646730, C8orf34, SARDH, COL18A1, NIBAN1, PIGL, PRKG1, HAPLN1, FBXL17, CERS3, KAZN, CAV2, ASTN2, HOMER3, GPM6A, KLK14, PTPRT, PTPDC1, CFAP61, CTSA, ANKRD50,
PLEKHA2, RNF8, IQGAP2, SLC20A2, SLC8A1, FEM1C, SPEN, HERPUD2, ZNF350, ANK2, PRCP, IL34, LY86-AS1, FDX1, NETO1, KCNJ15, KCNN2, MAML3, EPHA3, DCDC2, ZNF71, CORO1C, P4HA2, SLC25A26, SCAI,
NPHP3-AS1, GPR20, LINC01194, GRM4, GRK3, NCKAP5, MICU3, JAKMIP1, RNLS, RTL1, DSCAM, KLHL1, NAV3, LOC643339, SLC6A13, GEMIN4, XPNPEP3, BCKDHB, ESPL1, AJAP1, TTC41P, GPATCH1, REXO6P, DNAH9, COX4I1,
TMEM135, MAP3K13, CBFA2T3, PUS10, NR5A2, DMD, PHACTR1, ALPP, KRT71, FGD3, THOC5, MARCHF11, ZCCHC14, PINK1, DAZAP1, TSHR, EML6, NCALD, PLEKHG7, COL19A1, ACER2, TSPAN15, TAFA4, ABI3BP, XYLT1,
VSIG10, WDR93, XIRP2, CYRIB, HS2ST1, MACF1, ASB7, TTC38, ZNF836, ENO4, PDE8B, PRKCA, IQGAP3, RANBP3, C7, IL1RAPL1, NAV2, HRH1, ODF1, ERO1A, FITM2, SEMA6D, EYA2, ZNRF3, BCAR3,
ERG, SCN7A, LEKR1, NFIC, PARP4, CD28, LOC339529, CRYZL1, ENTREP2, SLC6A20, KCNN3, GP6, ISM1, SMS, MITF, TNFRSF21, IL12RB1, LRRC41, DNAH11, PRR5, IKBKB, TXNRD1, MIDN, LUZP2, TUBGCP6,
WLS, BRIP1, THSD7B, SNTB1, TMPRSS15, CPPED1, NT5DC1, ANKRD53, ZDHHC21, CCDC60, APOLD1, CDH17, CNGB3, PRDM2, PGBD5, DNAH7, D21S2088E, FLVCR1, TFAP2B, SEC16A, GPHN, MEGF10, MIR100HG, OTUD7A, AFAP1L1,
GALNT10, B4GALT6, LHFPL6, PLCB4, CRYBA4, CAPN9, GRIA3, SLC25A21, TTC13, RNF149, KCNK3, MIR31HG, FBXW7, GNAO1, ADA2, EXOC2, KIF26B, KCTD19, PLEKHG4, OSBPL3, MTUS1, BIN1, BASP1-AS1, PLA2R1, CACNA2D4,
RPL3L, OR2L13, DYSF, RPP30, INPP4A, KCNA2, ACACB, MAP3K5, PLB1, MRPL1, GJA5, HTR5A, CDH23, GSG1L, SLC6A6, CDH11, PGLYRP4, PPFIA2, JKAMP, SAMD3, SDK1, ITPR3, TCP11L2, SGSM1, NKAIN2,
RBM18, RUNX2, WDFY4, DPP10, LOC100505498, GREM2, GJA9-MYCBP, MYO5B, DOCK8, HS3ST2, LOC100506869, NOL4, RNF150, RELCH, SGK1, PALLD, STAT4, PTPRN2, SPATS1, TSLIG3C, DYNC1I1, TMEM120B, CLUL1, TBC1D15, TMEM63C,
MFAP5, RNF34, NRXN1, TFRC, CHL1, EFR3A, PDSS1, LRRC36, NPAS3, SCOC, SH2D4A, ABTB2, COLEC12, PAX2, RBM47, TNIP1, MED11, GABRG1, LOC645513, EPHB2, EDIL3, RNF220, CDYL2, TGFBRAP1, DENND1A,
SACK1H, JAK1, MYH11, MSH6, TBC1D1, CASP8, LOC100129345, ZNF202, RNF17, VTCN1, SIK3, PHACTR2, SNHG28, CYP2U1, BNC2, CTNNA3, CENPL, NCOR1, MICOS10, LARP1B, ENPP5, TDRP, GAP43, TSPO, ARPIN-AP3S2,
LOXHD1, PLIN3, ALB, HPF1, LOC284661, TSPAN8, LDLRAD3, SNX10, L3HYPDH, PVR, SAP30L, KLHDC4, CDA, CFAP144, SLC4A5, ITGB3, GRIN2B, KCNMA1, DEF8, MRPS33, NRXN3, LPP, DCHS2, CDH20, TMF1,
AUTS2, CNBD1, NOTCH4, ARL5B, PBLD, TTC19, PPFIBP2, LMCD1, IL15, SNCAIP, DDX31, RALGAPA2, EFTUD2, MYO18A, STARD13, SPNS3, PRTG, FABP2, ATP8A2, EFNA5, MEIS1, RPS6KA2, SPTB, MOB3A, WIPF1,
PELI1, NUP214, PLCG2, PADI2, DEMA1, CA10, WIPI1, CSMD3, SAGE1, PDYN, GPATCH2, KDSR, GRIN3A, C9orf72, STAC, L3MBTL4, NBN, UBE2N, LAMB1, MIRLET7BHG, HMMR, PYHIN1, KIAA0825, FSTL5, PIGN,
DTD1, PTPN12, DNAJC15, EPB41L2, PTDSS1, DNAH5, BNIP3, MTHFSD, TBC1D5, GALNTL6, ESF1, MAP3K4, TTLL11, SLTM, SH3BGR, FAM20A, HGF, L3MBTL3, ANKRD40CL, SETBP1, CASP4, ERV3-1, SLCO6A1, DCDC2C, SCLY,
OSTF1, CABLES1, KDM3A, TMEM181, LHPP, LOC100289495, ADAMTS16, CDH5, PPP1R14A, MLKL, PEX7, PRDM11, FRMPD2, MAST4, ARHGAP22, LVRN, IQGAP1, SLC14A1, MCTP1, MRPS18A, CMKLR2, TAFA5, B4GALNT3, WFDC1, SPIRE1,
MLIP, PDE11A, TRMT10A, COBL, TRPC6, ARHGEF28, GBF1, VWDE, RFTN2, SV2C, TSPAN18, ARGLU1-DT, ATP10A, SOX5, NPSR1, FGD5, WDR64, C1S, DSG1, C12orf57, PANK1, KDM4C, LOC100506368, ATRN, ADD1,
ROBO2, STX8, LINC00578, TMEM45A, FZD4, LILRB4, COL6A3, PSORS1C3, RNF217, RALGPS2, MSI2, INSR, SRGAP3, VRK2, FCHSD2, XPO1, MBP, RRAS2, ZNF521, AGBL4, MTHFD1L, P2RY2, PTPN5, FRMD7, PSD3,
GLP2R, CADM4, ESPNP, FA2H, ADAM30, C1QA, SELE, GNA14, VSX2, SLC1A1, LOC63930, MROH8, RBFOX3, USP34, LIN52, EPHA5, RAD51B, PAFAH1B2, BCAS3, CCDC146, SLC25A43, LCP2, WDR86, ZNF714, POU6F2,
PIK3C2A, STK38, LMO7, PTGR3, OR51B5, CEMIP, ACSS3, MCTP2, MAPRE2, STON1-GTF2A1L, FBXO32, SEC16B, PLEKHG3, VAT1L, LPGAT1, ADCY8, AFAP1, STXBP4, GLG1, LRRC32, NPR2, SLC6A7, LOC100506497, CACNA1I, RAP2A,
PKD1L2, CRB1, VGLL4, TYR, SLC7A2, SCARB1, NTRK3, LINC01630, HHIP, ZDHHC7, MS4A4A, CPNE4, TNS3, DNAAF19, TRMT9B, KRT35, ALDH3A1, ARFGEF3, HADHA, MAPKAP1, RPN2, CACNA2D3, ASPH, SMARCAD1, TRIO,
NIPA1, SEMA3A, TRAPPC9, KRT2, OVCH1, LMX1A, MYOM3, SLC16A7, ARHGAP6, UNC5B, SNED1, RAB6B, NPAS2, KCNIP4, PCCA, ENTPD5, PPP2R2B, RAB27B, USP10, LRP6, CYRIA, CCSER1, COL4A2, SCHIP1, STN1,
ANKRD46, FRAS1, IRF6, GABRB1, TMEM132B, HECW1, ZBTB35, TMEM51, LOC100287651, RGS13, SKIC2, IGSF21, VWF, ZFAND2A, TRIM34, PARVB, SFMBT2, KATNAL2, CXCL13, SNTA1, CLTA, GGT7, ZNF385D, PATJ, TBX5,
RAB40C, ALPK1, SPTLC3, SVIL, TTC3, LTBP1, HK1, NAPB, SIK2, MAL2, SLC35F4, TRIM44, MAP3K7CL, CDKL1, IFT46, SH2D4B, ANKRD6, GRM1, GREB1, TSPAN9, CSGALNACT1, ARHGAP18, HPGDS, SPRED2, IL18RAP,
GLE1, SNAP47, NCOA6, GALNT13, ANKRD16, CDK5RAP1, NUCB2, ZNF551, AVEN, KCTD20, PLSCR2, PXT1, DDX10, PLEK
